# ZBTB37 (zinc finger and BTB domain containing 37)

Organism: Homo sapiens
Source: ChEA3 tissue library, all tissues
Content: genes co-expressed with the factor in samples of this tissue

Co-expressed genes (300):
VPS13C, ATM, BLTP1, RPAP2, FRK, HELB, INTU, MACF1, SMG1, TIGD1, CFLAR, HERC1, AP000769.1, MDM4, BIRC6, KIAA1328, N4BP2L2, FAM241A, ZNF621, CCDC125, B4GALNT2, SPG11, SMCHD1, BLOC1S6, FAM228B,
WTIP, CLN5, CFAP69, MPV17L, SFT2D2, VPS13B, MIPOL1, AL023806.1, TET2, ZNF431, ZNF37A, ACOT11, ERVW-1, UTRN, ASB3, HAPSTR1, AGO3, NOPCHAP1, MBD5, ATP9B, ZNF445, ODF2L, WDFY3, FSIP2, RICTOR,
HTN1, SULT1B1, SMAD2, CYB5R4, DDX17, SZT2, ALPK1, MTRFR, ADAMTSL3, TMEM212, SYNE2, REL, LYST, RP11-124L9.2, ADAM32, ANKRD44, WDPCP, SMG1P1, TAOK1, CCDC122, DDHD1, USP15, AKAP13, PCNX1, TMEM182,
SSH2, FBXO15, PLCG2, LRIG2, RNF169, MAGI2, ZC3H11D, SLFN12L, ASPA, ZNF451, MORC4, GVINP1, FRY, WHAMMP3, NKTR, CYB5R5, REV3L, HELZ, MGA, PHC3, ZNF264, BOD1L1, ZNF587, ZNF37BP, KMT2C,
ELF2, ZNF43, SPATA6L, SHISA9, SORL1, ZNF91, ASTN2, ZNF280D, NEDD4, ATXN3, TMEM154, LNPEP, CCDC169, MYCBP2, ZSCAN30, KYNU, RP11-10O17.1, TMEM45A, DNAJC10, GK5, HMBOX1, KMT2A, TEX9, AKR1B15, JMJD1C,
ARID1B, POLR2J3, ZDBF2, OGT, AC008072.1, KAT6A, ARL17A, RASEF, KLRD1, VCPIP1, PGBD2, SHOC1, PCM1, MCF2L2, MYLK3, RESF1, LRRK2, TCAF2, APOL4, ZNF471, POU5F2, NR2C2, DOCK8, PTAR1, PHIP,
STARD9, FGF13, RIPOR2, XRCC2, FTO, CEP350, SRD5A1, RP11-1023L17.1, ZNF670-ZNF695, LCLAT1, FRYL, ZNF891, NFAT5, MYO9A, SNX13, DOCK11, RPS6KA5, PTPRC, USP24, VPS13D, CYSLTR1, SHPRH, TNRC6B, PCDHA4, USP34,
ATF7IP, BNIP3P17, PCSK7, APOL6, DDX6, SLC35E3, SESN3, UBN2, ANKRD36BP2, ORC4, XRN1, RC3H1, LHFPL5, INO80C, OGA, ZNF460, CHD2, SYNE1, STK4, KCNE4, AAK1, GPATCH2L, EPB41, RNF213, CSPG4P12,
ATP10B, TCP11L2, TAF8, MED13L, INO80D, RAPGEF6, ATAD2B, LPP, NRSN1, MAP3K2, RGPD5, EPC1, DMXL1, ZC3H6, RABGAP1L, KCTD9P4, GABPB2, CDKL5, ZNF66, ZNF780B, NXNL2, KCNV1, RP11-455G16.1, ZNF793, NLRP12,
RP11-437B10.1, HECTD4, DMXL2, WASH5P, ZNF24, PDE3B, MIA3, SLC12A6, SMG1P3, UNC80, KCNA4, TPH2, PTPN4, VPS13A, ALG10B, CCDC30, TMEM14EP, DMAC2L, GSTO2, LYPLAL1, NAIP, OLA1P3, RP11-493E3.1, KLHL24, MYORG,
CREB1, ELK4, FER, MKLN1, ARID2, ANKRD36, RLIM, CFAP54, IRX1, AP4S1, USF3, RBM33, CPEB4, KDM7A, ZNF382, ARHGAP28, NUFIP2, FGD4, GIGYF2, DYNAP, ZNF483, SPTLC3, USP33, AC013264.1, PPIP5K2,
RP11-44F14.1, ZNF519, CREBRF, RALGAPA1, ANGEL2, MORC3, FCRL5, GOLGA2P5, AP002962.1, BDP1, N4BP2, CYLD, RP11-153M7.3, APAF1, MEFV, STK33, XAF1, EYS, AVL9, RP11-646I6.3, GRAMD4P3, CR1, LRRC37A2, TTC34, RP11-453N18.1
